Organism: Homo sapiens
Source: miEAA, miRTarBase mature

microRNAs (36):
hsa-let-7a-5p hsa-let-7b-5p hsa-let-7c-5p hsa-let-7d-5p hsa-let-7e-5p hsa-let-7f-5p hsa-let-7g-5p hsa-let-7i-5p hsa-miR-3614-5p hsa-miR-371a-5p hsa-miR-371b-5p hsa-miR-372-5p hsa-miR-373-5p hsa-miR-377-5p hsa-miR-383-5p hsa-miR-3927-3p hsa-miR-4426 hsa-miR-4433a-3p hsa-miR-4451 hsa-miR-4458 hsa-miR-4500 hsa-miR-455-3p hsa-miR-4647 hsa-miR-4662b hsa-miR-4768-3p
hsa-miR-6086 hsa-miR-616-5p hsa-miR-6499-3p hsa-miR-6500-3p hsa-miR-6516-5p hsa-miR-665 hsa-miR-6807-5p hsa-miR-6830-5p hsa-miR-6831-5p hsa-miR-6840-3p hsa-miR-98-5p

microRNA set: RHD
